glutathione synthetase deficiency with 5-oxoprolinuria
Mus musculus, Alliance of Genome Resources disease annotations

A glutathione synthetase deficiency that is characterized by massive urinary excretion of 5-oxoproline, metabolic acidosis, hemolytic anemia, and central nervous system damage and that has material basis in homozygous or compound heterozygous mutation in the gene encoding glutathione synthetase (GSS) on chromosome 20q11. The metabolic defect results in decreased levels of cellular glutathione, which overstimulates the synthesis of gamma-glutamylcysteine and its subsequent conversion to 5-oxoproline.

Identifier: DOID:0081034
Synonyms: 5-oxoprolinemia; 5-oxoprolinuria; 5-oxoprolinuria due to glutathione synthetase deficiency; GSSD
Parent terms: is a autosomal recessive disease; is a glutathione synthetase deficiency
Evidence codes: IEA electronic annotation

Associated genes (1):
- Gss (glutathione synthetase): implicated via orthology, IEA based on GSS (Hsa)
